# FSH regulation of apoptosis

Organism: Homo sapiens
Source: Enrichr library BioPlanet 2019
Set type: genes taking part in a curated pathway
Resource: https://tripod.nih.gov/bioplanet/

Genes (263):
ABLIM1, ACP2, ACP3, ACP5, ACTA1, ACTA2, ACTB, ACTG2, ACTN1, ACTR2, ADCY7, ADCY9, ADGRG1, AKAP12, ALDH1A3, ALDH3A2, ALG10, ALPL, ANGPT1, ANGPTL1, ANXA4, APOE, AR, ARC, AREG,
ARHGAP1, ARHGAP35, ARHGEF5, ARL4C, ARL6IP5, ARPC1A, ARPC4, ATP2A2, ATP2B1, ATP5IF1, ATP9A, ATRNL1, AXL, BAD, BAG1, BCL11A, BCL3, BDNF, BECN1, BNIP3L, CAMK2G, CAP2, CAPZA1, CASP4, CASP9,
CD14, CD36, CD55, CDK14, CDK16, CDKN1C, CEBPG, CEP135, CFLAR, CH25H, CHUK, CITED1, CLU, COL15A1, COL18A1, COX7A1, CPE, CREBL2, CREM, CSNK1A1, CSNK2A1, CTNND1, CTSW, CX3CL1, CX3CR1,
CXCL13, CYP11A1, CYP19A1, CYP4B1, DAB2, DAPK1, DHCR7, DKK1, DNAJC5, DUSP1, DUSP14, DUSP3, DUSP9, DYRK3, ECEL1, EMP1, ENC1, EREG, ESR1, EZR, FDX1, FDXR, FGF13, FILIP1L, FLNC,
FST, GATA6, GBP1, GDE1, GEM, GEMIN2, GK, GK6P, GNAS, GNB1, GNLY, GPRC5A, GPRC5B, GRK5, HDAC5, HK2, HOXC6, HSD11B1, HSD17B1, HSD3B2, ID4, IDH1, IER3, IFI35, IFITM1,
IFITM2, IFITM3, IGF2, IGFBP3, IGFBP4, IGFBP5, IGFBP6, IL15, ILK, ISG15, ITGA3, ITGB5, ITPR1, JMJD6, KIDINS220, KLF10, KNSTRN, KRT18, KRT24, LDLR, LEPR, LHCGR, LYPD3, MAP2K1, MAP2K3,
MAP3K5, MAP3K7, MAP4K4, MAPK14, MAPK6, MAPRE2, MBD2, MSMO1, MT1X, MT3, MYRF, NLK, NPC2, NPY1R, P4HA2, PAPSS2, PAWR, PCK1, PDXK, PGK1, PGRMC1, PHKA2, PIK3CD, PLA1A, PLCE1,
PLPP1, PMAIP1, POP5, PPFIA4, PPIH, PPP1CB, PPP2R1A, PPP2R5B, PPP2R5C, PPP3R1, PRKAR1A, PRKD1, PRKX, PSMD1, PSMD3, PTGDS, PTGER2, PTP4A1, PTPN1, PTPN21, PTPRE, PTPRF, PTPRN, RAB14, RAB1A,
RAB27A, RAB2A, RAB31, RAB33B, RAB4A, RAB5A, RAB5C, RAD17, RANGAP1, RASAL2, RASSF2, RGS16, RGS4, RGS5, RHOB, RPRM, S100A4, S100A6, SDC2, SERPINA3, SFRP4, SGK1, SH3BP4, SLC12A6, SLC16A7,
SMARCA4, SMARCD1, SNAP23, STAR, STAT1, STK17A, STK25, STX4, TFPI2, TGFBR2, THBS1, THY1, TIMP1, TIMP3, TK1, TLK1, TLN1, TMBIM6, TNFRSF11B, TP53, TP53I11, TPM1, TPM2, TUBA1A, TUBB,
TYRO3, UPP1, USPL1, VCL, VEGFA, VGF, VLDLR, WT1, YBX3, YTHDF2, ZBED1, ZEB1, ZNF331
